GO term: deoxyribonucleoside binding
Species: Mus musculus
Database: Gene Ontology annotations
Description: Binding to a deoxyribonucleoside, a compound consisting of a purine or pyrimidine nitrogenous base linked to deoxyribose.
Identifier: GO:0032546
Parent terms: is a nucleoside binding
Aspect: molecular function
Evidence codes: ISO sequence orthology

Genes annotated directly (1):
- Dck (deoxycytidine kinase): enables, ISO
